MTMR12 (Homo sapiens): relations recorded in MSigDB transcription factor motif sets

MTMR12 has its expression controlled by ETS1; MEF2A; PAX4; SPI1.